# AC005498.3

Organism: Homo sapiens
Source: miEAA, NPInter mature

microRNAs (4):
- hsa-miR-196b-3p
- hsa-miR-142-3p
- hsa-miR-5590-3p
- hsa-miR-186-3p
